Organism: Homo sapiens
Source: Harmonizome dataset GeneSigDB Published Gene Signatures
Set type: PubMedID
Association: gene-PubMedID associations by PubMedID of publication reporting gene signature
Measurement: association by data aggregation

Genes (11):
APOD, BRCA1, CCL5, COMP, ENTPD1, F3, GRK2, HCFC1R1, SMARCD2, TP53BP2, UBE2M

Gene set: 10582678-Table1
Study: PMID:10582678
Link: http://genesigdb.org/genesigdb/signaturedetail.jsp?signatureId=10582678-Table1
